Organism: Mus musculus
Source: Mouse Genome Informatics, Mammalian Phenotype annotations of single-gene genotypes

Genes whose perturbation gives this phenotype (1):
- Scx (scleraxis scleraxis bHLH transcription factor): Scx<tm1.1Stzr>/Scx<tm1.1Stzr> PMID:17567668

Further genes annotated to more specific terms (5):
Comp, Col1a1, Fmod, Col14a1, Col1a2

Phenotype: abnormal tendon stiffness
altered ability of tendon to maintain tensile strength and load
Identifier: MP:0003097
Parent terms: is a abnormal tendon physiology
Child terms with annotated genes: decreased tendon stiffness (5)
